# collateral sprouting (GO:0048668)

Organism: Mus musculus
Source: miEAA, GO Annotations indirect mature

microRNAs (71):
mmu-let-7b-5p, mmu-let-7d-5p, mmu-miR-1187, mmu-miR-1198-5p, mmu-miR-124-3p, mmu-miR-129-5p, mmu-miR-141-3p, mmu-miR-149-5p, mmu-miR-15a-5p, mmu-miR-17-5p, mmu-miR-183-5p, mmu-miR-185-5p, mmu-miR-192-5p, mmu-miR-1970, mmu-miR-19b-3p, mmu-miR-1a-3p, mmu-miR-200a-3p, mmu-miR-200b-3p, mmu-miR-200c-3p, mmu-miR-204-5p, mmu-miR-206-3p, mmu-miR-211-5p, mmu-miR-215-5p, mmu-miR-24-3p, mmu-miR-26a-5p,
mmu-miR-297a-5p, mmu-miR-297b-5p, mmu-miR-297c-5p, mmu-miR-298-5p, mmu-miR-301b-3p, mmu-miR-3058-5p, mmu-miR-3064-3p, mmu-miR-30a-5p, mmu-miR-30b-5p, mmu-miR-30c-5p, mmu-miR-30d-5p, mmu-miR-30e-5p, mmu-miR-324-3p, mmu-miR-338-5p, mmu-miR-3473a, mmu-miR-34b-5p, mmu-miR-362-5p, mmu-miR-381-3p, mmu-miR-384-5p, mmu-miR-429-3p, mmu-miR-452-5p, mmu-miR-466a-5p, mmu-miR-466d-5p, mmu-miR-466e-5p, mmu-miR-466i-5p,
mmu-miR-466k, mmu-miR-466l-5p, mmu-miR-466p-5p, mmu-miR-495-3p, mmu-miR-5098, mmu-miR-5101, mmu-miR-511-3p, mmu-miR-541-5p, mmu-miR-543-3p, mmu-miR-590-3p, mmu-miR-599, mmu-miR-665-3p, mmu-miR-666-5p, mmu-miR-669b-5p, mmu-miR-693-5p, mmu-miR-744-5p, mmu-miR-758-3p, mmu-miR-762, mmu-miR-7b-5p, mmu-miR-882, mmu-miR-9-5p
